GO term: one-carbon compound transport
Species: Xenopus tropicalis
Database: Gene Ontology annotations
Description: The directed movement of one-carbon compounds into, out of or within a cell, or between cells, by means of some agent such as a transporter or pore.
Identifier: GO:0019755
Synonyms: one carbon compound transport
Parent terms: is a transport
Child terms with annotated genes: carbon dioxide transport (2); urea transport (2)
Aspect: biological process
Evidence codes: IEA electronic annotation

Genes annotated directly (1):
- aqp8 (aquaporin 8): acts upstream of or within, IEA

Further genes annotated to more specific terms (4):
aqp1 slc14a1 aqp5 upk3a
